Organism: Mus musculus
Source: Gene Ontology annotations
Aspect: biological process
Evidence codes: IMP mutant phenotype

Genes annotated directly (1):
- Nedd9 (neural precursor cell expressed, developmentally down-regulated gene 9): involved in, IMP PMID:16148091

Further genes annotated to more specific terms (20):
Ccr7, Cxcl14, Ccl3, Ccl27a, Adam17, Xcl1, Wnk1, Stk39, Oxsr1, Ccr2, Ptk2b, Wnt5a, Ccl21a, Ccl7, Tnfsf14, Ccl5, Cxcl13, Adam10, Il4, Tmem102

GO term: positive regulation of lymphocyte chemotaxis
Any process that activates or increases the frequency, rate or extent of lymphocyte chemotaxis.
Identifier: GO:0140131
Parent terms: is a positive regulation of leukocyte chemotaxis; is a regulation of lymphocyte chemotaxis; is a positive regulation of lymphocyte migration
Regulates: positively regulates lymphocyte chemotaxis
Child terms with annotated genes: positive regulation of T cell chemotaxis (15); positive regulation of natural killer cell chemotaxis (5); positive regulation of B cell chemotaxis (3)
